# regulation of astrocyte differentiation

Organism: Xenopus laevis
Source: Gene Ontology annotations
Aspect: biological process
Evidence codes: ISS sequence or structural similarity

Any process that modulates the frequency, rate or extent of astrocyte differentiation.

Genes annotated directly (2):
- qki.L (QKI, KH domain containing, RNA binding L homeolog): acts upstream of or within, ISS
- qki.S (QKI, KH domain containing, RNA binding S homeolog): acts upstream of or within, ISS

Identifier: GO:0048710
Parent terms: is a regulation of glial cell differentiation
Regulates: regulates astrocyte differentiation
